Organism: Homo sapiens
Source: Enrichr library NCI-60 Cancer Cell Lines
Set type: genes highly expressed in a cancer cell line relative to other lines
Resource: http://biogps.org/downloads/

Genes (374):
ANG, DHRS2, NCOA4, AOC3, COASY, ABCB4, CPB2, PRPSAP1, SLC2A1, PRR5, DUSP9, PIDD1, ARFGAP1, PGC, ASGR2, ASGR1, FDXR, AGT, ARSL, YTHDF1, CES2, UGDH, MLXIPL, ABAT, KHK,
ATP6V0E2, PRPF6, LOC441453, IST1, A1CF, AFDN-DT, PCSK6, RHOBTB1, AGXT, NPIPA1, KAT8, HAMP, DECR2, ASXL2, SLC25A1, CDR2, CYB5A, KLHL25, ODAM, PHF10, MATN3, RPS6KA3, ASPSCR1, PCBP4, CDIP1,
AKR1C2, DCTN5, IDE, CA5A, SLC22A7, APOC3, MPHOSPH10, PCYT2, CSE1L, RAP1GAP, IGSF1, SLC2A3, NPC1L1, ETNK2, VIL1, PIPOX, PSME4, UPK3A, MGST2, ABLIM1, SLC2A8, NID1, ABCC10, GLUD2, MED24,
GTF3C2, TSPAN6, ALDH4A1, ATG4B, ENTPD5, PECR, SND1-IT1, NHEJ1, APOB, CYP3A4, SLC38A7, PEG10, FOXRED2, ACTA1, DHRS11, C3, PICK1, ETFB, ALAD, MSRB1, BLCAP, PLAGL2, SERPINA1, MASP2, SLC29A3,
ATN1, SCN1A, MGRN1, IL17RB, FARP1, STAU1, SERPINC1, ORM1, TRIM24, ZNF787, AKR1C1, F10, FKBP1B, SERPINA7, STBD1, PLXNB1, PCGF2, NINL, CROCCP2, SERPINA5, RBP4, FASLG, MST1, DIDO1, SMO,
ASXL1, PLLP, RASSF4, ROCK2, ARL5A, UGT2A3, GIPC2, SLC30A10, CYP19A1, F11, PAH, SLC47A1, MBL2, BTG3, NEU1, NTAN1, APOA1, TM4SF5, SULT1A1, PSMD1, RNF208, TNNI2, RHBG, STARD7, APOC1,
SOX12, CFDP1, HNMT, MAN1A1, ACP1, NRBP1, EPS8L3, LRRC20, ATRN, ZGPAT, NPR2, CTDSP1, SLC17A9, LOC399491, C2, DIO1, TBCB, PEBP1, ARID3A, CYP1A1, RELN, CHRD, UBOX5, FMO5, LAIR2,
F5, PANK2, SPG7, MST1L, ARAP1, SF3B3, RNF43, TKFC, PCBD1, AHSG, APOH, BMP4, ACSS3, HYAL2, ITIH2, TTC38, TOX3, GLRX5, LCMT1, SLC13A3, LCAT, LGALS2, WDR59, CIDEB, MAZ,
NAA60, AMT, AFDN, SEMA4G, CFI, CPN2, PPIF, CX3CL1, MAP4K4, UCKL1, ZCCHC2, KPNA3, CHD7, NEDD4L, NR1I2, NR5A1, ATP7B, SLC2A2, ABCC2, CRLF1, PALB2, AURKA, TTLL4, FZD5, MAT1A,
TFB1M, HNF4A, TTLL5, HPN, C8B, SMYD5, XYLB, PCSK1N, SERPINA10, BCAM, TF, IQSEC1, LZTS3, RNASE4, PLEKHB1, PDLIM1, APOM, PTPRU, CERS4, CAMK2N1, FGFR3, FGG, SLC39A4, SERPIND1, GCKR,
PHKG2, C2orf72, ABCC6, SNX5, USP7, ITPKA, PLIN2, RPL37A, BHMT2, HPD, ELP1, PEX3, FGFR4, ABCG5, CRYAA, ADI1, CARD9, POR, HGD, CEP43, LOC440434, SERPINF2, ITFG2, F2, GATA4,
VSNL1, ITIH3, LOC339047, HGFAC, NPIPB3, TUBG1, INPP5A, CALR, RGN, SAA4, NUBP1, PROC, CLUHP3, COL9A3, KIAA0485, ELOVL2, ACAA1, C4BPA, SERPINF1, CENPT, GSAP, EML4, GLDC, HYAL1, SLC35D1,
SLC7A9, APOA2, SSUH2, FTCD, CST3, SULT2A1, USB1, SLC6A4, GPC3, AFP, NINJ1, SEMA3G, CPPED1, GINS1, KRT23, COL9A2, APOC2, AKR1D1, LINC00115, CCL16, SOS1, ABCB6, FZD4, SPP1, C8G,
LGR5, C1orf115, APOE, NAGPA, ARHGAP17, KIZ, A2M, AKAP1, SLC2A9, ATIC, IL1RN, DPP4, HLF, SERPINA4, GLUD1, SFI1, SULT1A2, CDS2, NR0B2, ALB, GDI2, CUL7, MCCC2, ADH6, CLSTN3,
CDH15, CCNJ, LYRM1, DCAF8, ZNF556, MTG1, RFNG, PRODH2, DNPEP, AK3L1, OBSL1, SMYD2, UBAP2, MACROH2A2, NAT8, SLC5A6, PMM2, EPB41L1, HP, RAB5IF, EHBP1, FOXA2, GSTT1, MMD

Set: HEPG2
